# congenital disorder of glycosylation Icc

Organism: Caenorhabditis elegans
Source: Alliance of Genome Resources disease annotations
Evidence codes: IEA electronic annotation

A congenital disorder of glycosylation type I characterized by developmental delay, impaired intellectual development, and mild facial dysmorphism associated with abnormal serum transferrin isoelectic focusing consistent with a type 1 pattern that has material basis in hemizygous mutation in the MAGT1 gene on chromosome Xq21.1.

Associated genes (1):
- ZK686.3 (putative dolichyl-diphosphooligosaccharide--protein glycosyltransferase subunit 3): implicated via orthology, IEA based on MAGT1 (Hsa)

Identifier: DOID:0111839
Synonyms: CDG1CC; congenital disorder of glycosylation type 1cc; congenital disorder of glycosylation type Icc
Parent terms: is a congenital disorder of glycosylation type I; is a X-linked recessive disease
